GO term: calcium:manganese antiporter activity
Species: Bos taurus
Database: Gene Ontology annotations
Description: Catalysis of the reaction: Ca2+(in) + Mn2+(out) = Ca2+(out) + Mn2+(in).
Identifier: GO:0140983
Synonyms: manganese:calcium antiporter activity
Parent terms: is a manganese ion transmembrane transporter activity; is a calcium:monoatomic cation antiporter activity
Aspect: molecular function
Evidence codes: IEA electronic annotation

Genes annotated directly (1):
- SLC30A10 (solute carrier family 30 member 10): enables, IEA
